L-aspartate:2-oxoglutarate transaminase activity
Rattus norvegicus, Gene Ontology annotations

Catalysis of the reaction: L-aspartate + 2-oxoglutarate = oxaloacetate + L-glutamate.

Identifier: GO:0004069
Synonyms: L-aspartate:2-oxoglutarate aminotransferase activity
Parent terms: is a amino acid transaminase activity
Aspect: molecular function
Evidence codes: EXP inferred from experiment; IBA biological aspect of ancestor; IDA direct assay; IEA electronic annotation; IMP mutant phenotype; ISO sequence orthology; ISS sequence or structural similarity

Genes annotated directly (4):
- ENSRNOG00000064101: enables, IEA; IBA
- Got1 (glutamic-oxaloacetic transaminase 1): enables, IDA PMID:10395949; IDA PMID:2837211; EXP PMID:3053674; IDA PMID:3182856; 6 more
- Got1l1 (glutamic-oxaloacetic transaminase 1-like 1): enables, IEA; ISO
- Got2 (glutamic-oxaloacetic transaminase 2): enables, IDA PMID:10395949; IMP PMID:12686151; IDA PMID:14522984; IEA; 3 more
